Organism: Homo sapiens
Source: Enrichr library Orphanet Augmented 2021
Set type: genes associated with a disease
Resource: http://www.orphadata.org/

Genes (101):
- EIF4EBP2 (eukaryotic translation initiation factor 4E binding protein 2)
- STX16 (syntaxin 16)
- MT-CYB (mitochondrially encoded cytochrome b)
- ZNF580 (zinc finger protein 580)
- HNRNPA3 (heterogeneous nuclear ribonucleoprotein A3)
- ANP32B (acidic nuclear phosphoprotein 32 family member B)
- RABL2B (RAB, member of RAS oncogene family like 2B)
- WIPF2 (WAS/WASL interacting protein family member 2)
- MTND6P4 (MT-ND6 pseudogene 4)
- ATF7 (activating transcription factor 7)
- MLF2 (myeloid leukemia factor 2)
- BRD4 (bromodomain containing 4)
- MTCO1P12 (MT-CO1 pseudogene 12)
- ENTREP3 (endosomal transmembrane epsin interactor 3)
- SP2 (Sp2 transcription factor)
- FUS (FUS DNA/RNA binding protein)
- CS (citrate synthase)
- BICRA (BRD4 interacting chromatin remodeling complex associated protein)
- C22orf46P (chromosome 22 open reading frame 46, pseudogene)
- PCBP2 (poly(rC) binding protein 2)
- ATP6V0C (ATPase H+ transporting V0 subunit c)
- TSR2 (TSR2 ribosome maturation factor)
- TMEM198B (transmembrane protein 198B (pseudogene))
- MTRNR2L12 (MT-RNR2 like 12 (pseudogene))
- PSMC5 (proteasome 26S subunit, ATPase 5)
- CTDNEP1 (CTD nuclear envelope phosphatase 1)
- NCOA6 (nuclear receptor coactivator 6)
- MTCO3P12 (MT-CO3 pseudogene 12)
- MTND1P23 (MT-ND1 pseudogene 23)
- RAB11B (RAB11B, member RAS oncogene family)
- TPP1 (tripeptidyl peptidase 1)
- HNRNPD (heterogeneous nuclear ribonucleoprotein D)
- SDHC (succinate dehydrogenase complex subunit C)
- RAB14 (RAB14, member RAS oncogene family)
- PRAF2 (PRA1 domain family member 2)
- SLC25A23 (solute carrier family 25 member 23)
- CCNK (cyclin K)
- SRRM2 (serine/arginine repetitive matrix 2)
- SCAMP4 (secretory carrier membrane protein 4)
- DVL3 (dishevelled segment polarity protein 3)
- RHBDD2 (rhomboid domain containing 2)
- PLBD2 (phospholipase B domain containing 2)
- ATXN2L (ataxin 2 like)
- SRP68 (signal recognition particle 68)
- ZMIZ2 (zinc finger MIZ-type containing 2)
- TXN2 (thioredoxin 2)
- POM121C (POM121 transmembrane nucleoporin C)
- MTND4P12 (MT-ND4 pseudogene 12)
- SAMD4B (sterile alpha motif domain containing 4B)
- MTCO2P12 (MT-CO2 pseudogene 12)
- ZNF444 (zinc finger protein 444)
- BET1L (Bet1 golgi vesicular membrane trafficking protein like)
- TOB2 (transducer of ERBB2, 2)
- TP53INP2 (tumor protein p53 inducible nuclear protein 2)
- FAM222B (family with sequence similarity 222 member B)
- UBE2V1 (ubiquitin conjugating enzyme E2 V1)
- IKZF4 (IKAROS family zinc finger 4)
- RAB7A (RAB7A, member RAS oncogene family)
- HNRNPUL2 (heterogeneous nuclear ribonucleoprotein U like 2)
- EIF1 (eukaryotic translation initiation factor 1)
- CHERP (calcium homeostasis endoplasmic reticulum protein)
- COQ4 (coenzyme Q4)
- RNF208 (ring finger protein 208)
- TARDBP (TAR DNA binding protein)
- CALM3 (calmodulin 3)
- NAA60 (N-alpha-acetyltransferase 60, NatF catalytic subunit)
- RAB5B (RAB5B, member RAS oncogene family)
- ECH1 (enoyl-CoA hydratase 1)
- YJEFN3 (YjeF N-terminal domain containing 3)
- POM121 (POM121 transmembrane nucleoporin)
- RTL8A (retrotransposon Gag like 8A)
- MAP1LC3B (microtubule associated protein 1 light chain 3 beta)
- DLGAP4 (DLG associated protein 4)
- SF1 (splicing factor 1)
- MTND5P11 (MT-ND5 pseudogene 11)
- MRFAP1 (Morf4 family associated protein 1)
- MLXIP (MLX interacting protein)
- MTND2P28 (MT-ND2 pseudogene 28)
- SDR39U1 (short chain dehydrogenase/reductase family 39U member 1)
- ATN1 (atrophin 1)
- CAMTA2 (calmodulin binding transcription activator 2)
- DYNLRB1 (dynein light chain roadblock-type 1)
- BLCAP (BLCAP apoptosis inducing factor)
- SRRM1 (serine and arginine repetitive matrix 1)
- RNF44 (ring finger protein 44)
- SMDT1 (single-pass membrane protein with aspartate rich tail 1)
- MTATP6P1 (MT-ATP6 pseudogene 1)
- PPP1R11 (protein phosphatase 1 regulatory inhibitor subunit 11)
- VAMP2 (vesicle associated membrane protein 2)
- HNRNPH3 (heterogeneous nuclear ribonucleoprotein H3)
- SMG7 (SMG7 nonsense mediated mRNA decay factor)
- MBD6 (methyl-CpG binding domain protein 6)
- ZBED3 (zinc finger BED-type containing 3)
- PCBP1 (poly(rC) binding protein 1)
- TECR (trans-2,3-enoyl-CoA reductase)
- NBDY (negative regulator of P-body association)
- MED29 (mediator complex subunit 29)
- PPDPF (pancreatic progenitor cell differentiation and proliferation factor)
- SLC35A4 (solute carrier family 35 member A4)
- CYB5R3 (cytochrome b5 reductase 3)
- WBP2 (WW domain binding protein 2)

Gene set: Histiocytoid cardiomyopathy ORPHA:137675
